arginine catabolic process (GO:0006527)
Gallus gallus, miEAA, GO Annotations indirect mature

microRNAs (1):
- gga-miR-2131-5p
